Roussy-Levy Syndrome (disorder)
Homo sapiens, DisGeNET, all sources

UMLS: C0205713
Class: Disease or Syndrome

Score 0.3 or more (8):
MPZ, PMP22, FIG4, LRSAM1, HOXD10, MORC2, TRPV4, SLC25A46

Score 0.1 to 0.3 (17):
COX6A1, DYNC1H1, EGR2, GARS1, GJB1, LMNA, NEFL, MTMR2, MFN2, SLC12A6, NDRG1, KIF1B, GDAP1, DHTKD1, SH3TC2, SBF2, FGD4

Score below 0.1, mostly text-mined (1):
FXN
